# GO0071363 cellular response to growth factor stimulus

Organism: Mus musculus
Source: miEAA, miRWalk GO mature

microRNAs (28):
mmu-miR-15a-5p, mmu-miR-17-5p, mmu-miR-541-5p, mmu-miR-425-5p, mmu-miR-340-5p, mmu-let-7b-5p, mmu-miR-34b-5p, mmu-miR-101a-3p, mmu-miR-134-5p, mmu-miR-24-3p, mmu-miR-297a-5p, mmu-miR-106b-5p, mmu-miR-141-3p, mmu-miR-200b-3p, mmu-miR-7b-5p, mmu-miR-145a-5p, mmu-miR-1a-3p, mmu-miR-20a-5p, mmu-miR-29b-3p, mmu-miR-9-5p, mmu-miR-124-3p, mmu-miR-103-3p, mmu-miR-324-3p, mmu-miR-149-5p, mmu-miR-709,
mmu-miR-181a-5p, mmu-miR-200c-3p, mmu-miR-200a-3p
